Pathway: pyrimidine deoxyribonucleotides de novo biosynthesis
Species: Homo sapiens
Database: Biocyc, Enrichment Map gene sets
Identifier: PWY-7184

Genes (14):
DTYMK DUT NME1 NME2 NME3 NME4 NME5 NME6 NME7 NTPCR RRM1 RRM2 RRM2B TYMS
